AURKA
Homo sapiens, miEAA, NPInter mature

microRNAs (16):
- hsa-miR-154-3p
- hsa-miR-15b-3p
- hsa-miR-186-3p
- hsa-miR-1911-3p
- hsa-miR-19a-3p
- hsa-miR-25-3p
- hsa-miR-3127-5p
- hsa-miR-32-3p
- hsa-miR-34b-3p
- hsa-miR-363-3p
- hsa-miR-367-3p
- hsa-miR-510-5p
- hsa-miR-601
- hsa-miR-603
- hsa-miR-92a-1-5p
- hsa-miR-92b-3p
